Organism: Candida albicans SC5314
Source: Gene Ontology annotations
Aspect: biological process
Evidence codes: IBA biological aspect of ancestor

Genes annotated directly (1):
- CAALFM_C702310CA (uncharacterized protein): involved in, IBA

Further genes annotated to more specific terms (1):
- HUT1 (Hut1p)

GO term: UDP-glucose transmembrane transport
The process in which UDP-glucose is transported across a membrane.
Identifier: GO:0015786
Parent terms: is a pyrimidine nucleotide-sugar transmembrane transport
Child terms with annotated genes: UDP-glucose transmembrane transport into endoplasmic reticulum (1)
